Phenotype: optic tectum
Organism: Danio rerio
Source: ZFIN single-gene phenotypes, by affected structure or process (part 2 of 2)
Aspect: zebrafish anatomy
Multi-tissue structure that is the dorsal part of the midbrain and develops from the alar plate and is the most complex layered structure in the zebrafish brain.
Identifier: ZFA:0000445
Synonyms: dorsal midbrain; mesencephalic tectum; tectal lobe; tectum; tectum opticum
Parent terms: is a anatomical entity; is a multi-tissue structure; part of midbrain
Child terms with annotated genes: central zone of the optic tectum (1); periventricular grey zone (5); intertectal commissure (6); tectal neuropile (7)

Genes whose perturbation gives this phenotype, continued:
- hdac1: (decreased size) kca6Tg + CRISPR1-hdac1 ZDB-PUB-180622-18; (decreased size) kca66Tg + CRISPR1-hdac1 ZDB-PUB-180622-18
- kif2a: (cell population proliferation decreased process quality) kif2a<lv102/lv102> ZDB-PUB-210819-1
- unm_tq235b: (degenerate) unm_tq235b<tq235b/tq235b> ZDB-PUB-970210-19; (necrotic) unm_tq235b<tq235b> ZDB-PUB-060503-2
- dhcr7: (decreased area) dhcr7<oi14/oi14> ZDB-PUB-240417-4; (myelination decreased process quality) dhcr7<oi14/oi14> ZDB-PUB-240417-4; (glioblast decreased amount) dhcr7<oi14/oi14>; nns17Tg ZDB-PUB-240417-4; 6 more
- csf1rb: (ventral region has fewer parts of type microglial cell) csf1rb<re01/re01> ZDB-PUB-180802-9; (dorso-lateral region has fewer parts of type microglial cell) csf1rb<re01/re01> ZDB-PUB-180802-9
- rpl35: (increased size) AB + MO1-rpl35 ZDB-PUB-061229-22; (opaque) AB + MO1-rpl35 ZDB-PUB-061229-22
- gli2a: (decreased amount) gli2a<ty17a/ty17a> ZDB-PUB-120111-10
- erbb4a: (generation of neurons decreased process quality) rw0110bTg + MO1-erbb4a ZDB-PUB-150523-1
- map2k5 (mitogen-activated protein kinase kinase 5): (decreased size) WT + MO1-map2k5 ZDB-PUB-140829-4
- notch3: (blood vessel decreased variability of size) notch3<zm197263Tg/zm197263Tg> ZDB-PUB-130708-28; (blood vessel decreased variability of size) notch3<st51/st51> ZDB-PUB-130708-28; (capillary decreased variability of size) notch3<st51/st51> ZDB-PUB-130708-28; 1 more
- unm_ty85a: (degenerate) unm_ty85a<ty85a/ty85a> ZDB-PUB-970210-19
- dfd: (degenerate) dfd<tj241a/tj241a> ZDB-PUB-970210-36; (degenerate) dfd<tj241a/tj241a> ZDB-PUB-970210-19
- nova1: (axonal fasciculation disrupted) WT + MO1-nova1 ZDB-PUB-200403-141; (decreased size) WT + MO1-nova1 ZDB-PUB-200403-141
- pigk (phosphatidylinositol glycan anchor biosynthesis, class K): (composition) pigk<tt261/tt261> ZDB-PUB-970210-36
- lzic: (degenerate) WIK/AB + MO1-lzic ZDB-PUB-050607-10; (degenerate) WIK/AB + MO2-lzic ZDB-PUB-050607-10
- trim33: (lacks parts or has fewer parts of type microglial cell) TU + MO4-trim33 ZDB-PUB-170721-7; (lacks parts or has fewer parts of type microglial cell) trim33<t30813/t30813> (TU) ZDB-PUB-170721-7; (lacks parts or has fewer parts of type microglial cell) trim33<tb222b/tb222b> (TU) ZDB-PUB-170721-7
- deg: (degenerate) deg<m412/m412> (AB) ZDB-PUB-970210-31
- wnt1: (decreased size) WT + MO1-wnt1 + MO4-tp53 ZDB-PUB-120301-23
- irf2bpl: (action potential initiation increased occurrence) WT + CRISPR2-irf2bpl + CRISPR3-irf2bpl + CRISPR4-irf2bpl ZDB-PUB-240314-12; (action potential initiation increased magnitude) WT + CRISPR2-irf2bpl + CRISPR3-irf2bpl + CRISPR4-irf2bpl ZDB-PUB-240314-12
- pold1 (polymerase (DNA directed), delta 1, catalytic subunit): (necrotic) pold1<tu255e/tu255e> ZDB-PUB-970210-16; (necrotic) pold1<tu255e/tu255e> ZDB-PUB-060503-2
- strn3: (apoptotic process increased occurrence) strn3<pc45/pc45> (TU) ZDB-PUB-220624-17; (has fewer parts of type intertectal commissure axon) strn3<pc45/pc45> (TU) ZDB-PUB-220624-17; (axon extension decreased process quality) strn3<pc45/pc45> (TU) ZDB-PUB-220624-17
- unm_ts276f: (necrotic) unm_ts276f<ts276f> ZDB-PUB-060503-2; (degenerate) unm_ts276f<ts276f/ts276f> ZDB-PUB-970210-19
- olfm1a: (decreased size) WT + MO1-olfm1a ZDB-PUB-080801-19
- pax2a: (absent) pax2a<tu29a/tu29a> ZDB-PUB-970210-15; (apoptotic) pax2a<ty22b/ty22b> ZDB-PUB-970210-15; (decreased size) pax2a<tb21/tb21> ZDB-PUB-970210-15; 24 more
- ap4s1: (decreased amount) AB + MO2-ap4s1 ZDB-PUB-200403-194
- psm6: (aplastic) psm6<zf122/zf122> (AB) ZDB-PUB-080826-21
- rnf170: (axon arborization decreased occurrence) WT + MO3-rnf170 ZDB-PUB-191023-7; (axon arborization decreased occurrence) WT + MO4-rnf170 ZDB-PUB-191023-7
- pou5f3: (increased size) pou5f3<m216/m216> (AB) ZDB-PUB-970210-15; (increased size) pou5f3<m308/m308> (AB) ZDB-PUB-970210-15
- gins1: (apoptotic process increased occurrence) gins1<elu11/elu11> ZDB-PUB-200618-8; (apoptotic) gins1<elu11/elu11> ZDB-PUB-200618-8; (cell cycle decreased rate) gins1<elu11/elu11> ZDB-PUB-200618-8
- melk: (increased size) WT + MO2-melk ZDB-PUB-061222-9; (increased size) WT + MO1-melk ZDB-PUB-061222-9
- meis1b: (decreased size) AB + MO1-meis1b ZDB-PUB-100910-18; (grey matter decreased mass) AB + MO1-meis1b ZDB-PUB-100910-18
- kdm1a (lysine demethylase 1a): (morphology) AB + MO2-kdm1a ZDB-PUB-141024-8
- scn1lab: (GABAergic neuron decreased branchiness) scn1lab<uio202/uio202> (AB) ZDB-PUB-200226-7; (transmission of nerve impulse increased process quality) scn1lab<uio202/uio202> (AB) ZDB-PUB-200226-7; (electric potential) scn1lab<s552/s552> ZDB-PUB-240506-8; 1 more
- syngap1b: (increased size) syngap1b<tup1a/tup1a> (NHGRI-1) ZDB-PUB-201218-6
- unm_tt227c: (necrotic) unm_tt227c<tt227c> ZDB-PUB-060503-2; (necrotic) unm_tt227c<tt227c/tt227c> ZDB-PUB-970210-29
- ndr1: (morphology) ndr1<cz35/cz35> ZDB-PUB-071118-44
- eftud2: (apoptotic process increased occurrence) eftud2<mw704/mw704> ZDB-PUB-150630-11
- qdprb.1: (cell population proliferation increased process quality) knu3Tg + MO1-qdprb.1 ZDB-PUB-190418-19; (decreased size) knu3Tg + MO1-qdprb.1 ZDB-PUB-190418-19
- pes1: (decreased size) pes<hi2Tg/hi2Tg> ZDB-PUB-970207-3
- rbbp4: (apoptotic) rbbp4<is60/is60> ZDB-PUB-220311-14; (nucleus increased size) kca66Tg + CRISPR1-rbbp4 ZDB-PUB-180622-18; (nucleus broken) kca66Tg + CRISPR1-rbbp4 ZDB-PUB-180622-18; 5 more
- oprm1: (mitotic cell cycle increased process quality) WT + MO1-oprm1 ZDB-PUB-130201-17
- brd: (necrotic) brd<tv59y/tv59y> ZDB-PUB-060503-2; (degenerate) brd<ty91/ty91> ZDB-PUB-970210-36; (degenerate) brd<tp41z/tp41z> ZDB-PUB-970210-36; 24 more
- chm: (apoptotic) chm<rk10/rk10> (TL) ZDB-PUB-170224-2
- en2a: (decreased size) WT + MO1-en2a ZDB-PUB-010807-15
- kdm6a: (decreased thickness) AB/TL + MO3-kdm6a + MO4-kdm6a ZDB-PUB-150515-6
- cybb (cytochrome b-245 beta chain): (decreased distribution) cybb<pu22/pu22> (AB) ZDB-PUB-180530-1; (decreased distribution) rw021Tg + CRISPR1-cybb + CRISPR2-cybb ZDB-PUB-180530-1; (innervation decreased occurrence) cybb<pu22/pu22> (AB) ZDB-PUB-180530-1; 1 more
- tnnt2a (troponin T type 2a (cardiac)): (decreased width) hkz011tTg; tsu11Tg + MO1-tnnt2a ZDB-PUB-160720-10; (microglial cell decreased amount) hkz011tTg; tsu11Tg + MO1-tnnt2a ZDB-PUB-160720-10; (microglial cell migration process quality) hkz011tTg; tsu11Tg + MO1-tnnt2a ZDB-PUB-160720-10
- lrrk2 (leucine-rich repeat kinase 2): (axon decreased amount) WT + MO1-lrrk2 + MO2-lrrk2 ZDB-PUB-100504-5; (neuron decreased amount) WT + MO1-lrrk2 + MO2-lrrk2 ZDB-PUB-100504-5
- rps29 (ribosomal protein S29): (increased size) AB + MO1-rps29 ZDB-PUB-061229-22; (opaque) AB + MO1-rps29 ZDB-PUB-061229-22
- npc2.1 (NPC intracellular cholesterol transporter 2, tandem duplicate 1): (microglial cell spatial pattern) zh901Tg/zh901Tg + CRISPR1-npc2.1 + CRISPR2-npc2.1 ZDB-PUB-241006-5; (microglial cell spatial pattern) i149Tg/i149Tg; i186Tg/i186Tg + CRISPR1-npc2.1 + CRISPR2-npc2.1 ZDB-PUB-241006-5; (microglial cell circular) i149Tg/i149Tg; i186Tg/i186Tg + CRISPR1-npc2.1 + CRISPR2-npc2.1 ZDB-PUB-241006-5; 3 more
- fsta: (decreased size) rw0130aTg + MO3-fsta + MO4-tp53 ZDB-PUB-100309-10; (decreased size) rw0130aTg + MO3-fsta ZDB-PUB-100309-10; (neuron decreased amount) rw0130aTg + MO3-fsta + MO4-tp53 ZDB-PUB-100309-10; 5 more
- slc37a2: (phagocytic vesicle ballooning) slc37a2<t30301/t30301>; i149Tg/i149Tg; i186Tg/i186Tg ZDB-PUB-241006-5; (microglial cell vacuolated) slc37a2<t30301/t30301>; i149Tg/i149Tg; i186Tg/i186Tg ZDB-PUB-241006-5
- col4a6: (basement membrane irregular spatial pattern) col4a6<rk18/rk18>; s318tTg ZDB-PUB-151010-2; (basement membrane organization decreased process quality) col4a6<rk18/rk18>; s318tTg ZDB-PUB-151010-2; (basement membrane spatial pattern) col4a6<rk18/rk18>; s318tTg ZDB-PUB-151010-2
- sema6ba (sema domain, transmembrane domain (TM), and cytoplasmic domain, (semaphorin) 6Ba): (decreased area) WT + CRISPR2-sema6ba + CRISPR3-sema6ba ZDB-PUB-200403-65
- banp: (decreased size) banp<rw337/rw337> ZDB-PUB-220810-2
- dag1: (disorganized) dag1<cl500/cl500> (AB) ZDB-PUB-110214-7
- unm_tc11a: (degenerate) unm_tc11a<tc11a/tc11a> ZDB-PUB-970210-19
- col4a5: (extracellular matrix deformed) col4a5<s510/s510>; s314tTg/+ ZDB-PUB-071118-25; (basement membrane spatial pattern) col4a5<s510/s510>; s318tTg ZDB-PUB-151010-2; (basement membrane irregular spatial pattern) col4a5<s510/s510>; s318tTg ZDB-PUB-151010-2; 5 more
- cln3 (CLN3 lysosomal/endosomal transmembrane protein, battenin): (axon absent) TL + MO1-cln3 ZDB-PUB-160622-4; (regulation of neuronal action potential disrupted) TL + MO1-cln3 + MO4-tp53 ZDB-PUB-160622-4; (regulation of neuronal action potential disrupted) TL + MO1-cln3 ZDB-PUB-160622-4
- unm_tl17e: (degenerate) unm_tl17e<tl17e/tl17e> ZDB-PUB-970210-19; (necrotic) unm_tl17e<tl17e> ZDB-PUB-060503-2
- mgr: (quality) mgr<m480> (AB) ZDB-PUB-060503-2
- mcm3: (necrotic) mcm3<hi319Tg/hi319Tg> ZDB-PUB-040708-1
- irf8: (absent) irf8<st95/st95> ZDB-PUB-221027-5; (apoptotic cell clearance decreased occurrence) irf8<st95/st95> ZDB-PUB-160118-4
- rraga: (apoptotic cell clearance decreased occurrence) rraga<st77/st77> ZDB-PUB-160118-4; (microglial cell has extra parts of type microglial cell phagolysosome) rraga<st77/st77> ZDB-PUB-160118-4; (microglial cell morphology) rraga<st77/st77> ZDB-PUB-160118-4
- unm_ty103a: (degenerate) unm_ty103a<ty103a/ty103a> ZDB-PUB-970210-19
- stxbp1b: (action potential) stxbp1b<s3001/s3001> ZDB-PUB-220423-7
- pcdh19: (neuron morphology) pcdh19<os51/os51>; os49Tg/os49Tg ZDB-PUB-151125-5; (inhibitory interneuron decreased amount) pcdh19<zf3559/+>; nns14Tg; ot1Tg ZDB-PUB-220424-28; (excitatory postsynaptic potential increased process quality) pcdh19<zf3560/zf3560> ZDB-PUB-220424-28; 13 more
- clec16a: (autophagosome increased amount) WT + CRISPR1-clec16a ZDB-PUB-221221-4; (lysosome increased amount) WT + CRISPR1-clec16a ZDB-PUB-221221-4
- cdh4: (morphology) WT + MO1-cdh4 ZDB-PUB-050603-2; (morphology) WT + MO2-cdh4 ZDB-PUB-050603-2
- tep: (necrotic) tep<m447> (AB) ZDB-PUB-060503-2
- unm_te322: (necrotic) unm_te322<te322> ZDB-PUB-060503-2; (degenerate) unm_te322<te322/te322> ZDB-PUB-970210-19
- gnl2: (apoptotic) gnl2<bw41c/bw41c> ZDB-PUB-110524-17
- pink1: (morphology) AB + MO1-pink1 + MO2-pink1 ZDB-PUB-080826-16
- unm_ty17e: (necrotic) unm_ty17e<ty17e> ZDB-PUB-060503-2; (degenerate) unm_ty17e<ty17e/ty17e> ZDB-PUB-970210-19
- gins2: (apoptotic process increased occurrence) WT + MO1-gins2 ZDB-PUB-200618-8; (disorganized) WT + MO1-gins2 ZDB-PUB-200618-8; (apoptotic process increased occurrence) gins2<u773/u773> ZDB-PUB-200618-8; 3 more
- ncapg2: (decreased size) WT + CRISPR1-ncapg2 ZDB-PUB-190105-10; (decreased size) WT + MO1-ncapg2 ZDB-PUB-190105-10
- dry: (structure) dry<a64/a64> ZDB-PUB-070409-22
- cyfip2: (composition) cyfip2<ta229f/ta229f> ZDB-PUB-970210-36; (flattened) cyfip2<ta229f/ta229f> ZDB-PUB-970210-36; (composition) cyfip2<tr230b/tr230b> ZDB-PUB-970210-36; 2 more
- znhit3: (decreased area) WT + MO1-znhit3 ZDB-PUB-170324-1; (decreased area) WT + CRISPR1-znhit3 ZDB-PUB-170324-1
- npc1: (microglial cell vacuolated) i149Tg/i149Tg; i186Tg/i186Tg + CRISPR6-npc1 + CRISPR7-npc1 + CRISPR8-npc1 ZDB-PUB-241006-5; (microglial cell circular) i149Tg/i149Tg; i186Tg/i186Tg + CRISPR6-npc1 + CRISPR7-npc1 + CRISPR8-npc1 ZDB-PUB-241006-5; (microglial cell circular) zh901Tg/zh901Tg + CRISPR6-npc1 + CRISPR7-npc1 + CRISPR8-npc1 ZDB-PUB-241006-5; 3 more
- unm_m318: (necrotic) unm_m318<m318> (AB) ZDB-PUB-060503-2
- eif2b5: (cell population proliferation decreased occurrence) eif2b5<zc102/zc102> ZDB-PUB-201212-20; (neuron proliferative) eif2b5<zc102/zc102> ZDB-PUB-201212-20
- bloc1s2: (lysosome localization decreased process quality) bloc1s2<ihb818/ihb818> ZDB-PUB-180118-13; (posterior region has extra parts of type optic tectum lysosome) bloc1s2<ihb818/ihb818> ZDB-PUB-180118-13
- ahctf1: (apoptotic) WT + MO1-ahctf1 + MO2-ahctf1 ZDB-PUB-081105-5; (apoptotic) ahctf1<ti262c/ti262c> ZDB-PUB-081105-5; (necrotic) ahctf1<ti262c/ti262c> ZDB-PUB-060503-2
- walk: (innervation process quality) walk<s536> ZDB-PUB-051207-7
- unm_ty224: (necrotic) unm_ty224<ty224/ty224> ZDB-PUB-970210-29; (necrotic) unm_ty224<ty224> ZDB-PUB-060503-2
- woe: (composition) woe<tr221z/tr221z> ZDB-PUB-970210-36
- unm_tc265y: (decreased size) unm_tc265y<tc265y/tc265y> ZDB-PUB-970210-36
- foxl1: (degenerate) WT + MO1-foxl1 ZDB-PUB-061222-15
- rhoab: (apoptotic) WT + MO1-rhoab ZDB-PUB-070920-21
- mia2: (increased amount) mia2<mw91/mw91>; mil1Tg ZDB-PUB-210114-16
- spi1b: (microglial cell absent) WT + MO1-spi1b ZDB-PUB-191204-3
- gli1: (absent) gli1<ts269/ts269> ZDB-PUB-120111-10
- reln: (neuron mislocalised radially) reln<nub23/nub23> (AB) ZDB-PUB-190724-9
- dab1a: (neuron mislocalised radially) dab1a<ic3031/ic3031> (AB) ZDB-PUB-190724-9
- gba1 (glucosylceramidase beta 1): (microglial cell increased amount) gba1<sh391/sh391> ZDB-PUB-190416-4
- mmp2: (structure) WT + MO2-mmp2 + MO5-tp53 ZDB-PUB-130125-14
- gna: (composition) gna<tc236z/tc236z> ZDB-PUB-970210-36
- mif (macrophage migration inhibitory factor): (swollen) WT + MO3-mif ZDB-PUB-071219-3; (swollen) WT + MO1-mif ZDB-PUB-071219-3; (apoptotic) WT + MO3-mif ZDB-PUB-071219-3; 1 more
- otud4 (OTU deubiquitinase 4): (decreased size) WT + MO2-otud4 ZDB-PUB-130610-12
- rps4x: (increased size) AB + MO1-rps4x ZDB-PUB-061229-22; (opaque) AB + MO1-rps4x ZDB-PUB-061229-22
- spout1: (decreased size) spout1<nu206/nu206> ZDB-PUB-250218-11
- ahr2: (spatial pattern) ahr2<uab147/uab147> ZDB-PUB-221217-2
- furina: (degenerate) furina<tg419/tg419> ZDB-PUB-970210-19
- unm_tj20c: (necrotic) unm_tj20c<tj20c/tj20c> ZDB-PUB-970210-19; (necrotic) unm_tj20c<tj20c> ZDB-PUB-060503-2
- tew: (necrotic) tew<m303> (AB) ZDB-PUB-060503-2
- cdk10: (neuron decreased amount) WT + MO1-cdk10 + MO4-tp53 ZDB-PUB-130816-36; (neuron decreased amount) as8Tg + MO1-cdk10 + MO4-tp53 ZDB-PUB-130816-36
- rpl6: (increased size) AB + MO1-rpl6 ZDB-PUB-061229-22; (opaque) AB + MO1-rpl6 ZDB-PUB-061229-22
- unm_ta53b: (degenerate) unm_ta53b<ta53b/ta53b> ZDB-PUB-970210-19; (necrotic) unm_ta53b<ta53b/ta53b> ZDB-PUB-970210-33; (necrotic) unm_ta53b<ta53b> ZDB-PUB-060503-2
- dhps: (action potential initiation increased process quality) AB + MO3-dhps ZDB-PUB-240929-11
- pgap3: (decreased size) AB + MO1-pgap3 + MO4-tp53 ZDB-PUB-200731-13
- pec: (necrotic) pec<m312> (AB) ZDB-PUB-060503-2
- unm_tc233b: (necrotic) unm_tc233b<tc233b> ZDB-PUB-060503-2; (degenerate) unm_tc233b<tc233b/tc233b> ZDB-PUB-970210-19
- rtn4b: (has fewer parts of type retinal ganglion cell neuron projection) WT + MO2-rtn4b ZDB-PUB-140513-98; (decreased size) WT + MO2-rtn4b ZDB-PUB-140513-98; (mislocalised anteriorly) WT + MO2-rtn4b ZDB-PUB-140513-98; 2 more
- chp1: (decreased size) ml2Tg + MO1-chp1 ZDB-PUB-180131-3
- shir: (innervation delayed) shir<s362> ZDB-PUB-051207-7; (has fewer parts of type retinal ganglion cell neuron projection) shir<s362> ZDB-PUB-051207-7
- rtn4a: (decreased size) WT + MO9-rtn4a ZDB-PUB-140513-98; (has fewer parts of type retinal ganglion cell neuron projection) s356tTg + MO9-rtn4a ZDB-PUB-140513-98
- unm_tc294a: (degenerate) unm_tc294a<tc294a/tc294a> ZDB-PUB-970210-19; (necrotic) unm_tc294a<tc294a> ZDB-PUB-060503-2
- van: (degenerate) van<ty6d/ty6d> ZDB-PUB-970210-19
- unm_tt227d: (degenerate) unm_tt227d<tt227d/tt227d> ZDB-PUB-970210-19
- rb1: (increased distribution) rb1<is54/is54> ZDB-PUB-180622-18; (mislocalised) rb1<is54/is54> ZDB-PUB-180622-18
- nup93: (necrotic) nup93<hi1515Tg> ZDB-PUB-060503-2; (necrotic) nup93<hi780Tg> ZDB-PUB-060503-2; (necrotic) nup93<hi4Tg> (AB) ZDB-PUB-060503-2; 4 more
- unm_ts40: (necrotic) unm_ts40<ts40/ts40> ZDB-PUB-970210-19; (necrotic) unm_ts40<ts40> ZDB-PUB-060503-2
- zeb2b: (morphology) AB + MO5-zeb2b ZDB-PUB-130322-38
- tem: (quality) tem<m657> (AB) ZDB-PUB-060503-2
- rfc5: (decreased amount) rfc5<ck171a/ck171a> ZDB-PUB-241008-4
- apc: (opaque) apc<zf134/zf134> ZDB-PUB-090429-13; (apoptotic) apc<zf134/zf134> ZDB-PUB-090429-13; (decreased size) WT + MO2-apc ZDB-PUB-090429-13; 7 more
- unm_ty77z: (quality) unm_ty77z<ty77z> ZDB-PUB-060503-2; (decreased size) unm_ty77z<ty77z/ty77z> ZDB-PUB-970210-36
- rps15a: (increased size) AB + MO1-rps15a ZDB-PUB-061229-22; (opaque) AB + MO1-rps15a ZDB-PUB-061229-22
- stx1b: (neuronal action potential irregular rhythm) AB + MO1-stx1b + MO2-stx1b ZDB-PUB-141105-10; (neuronal action potential increased frequency) AB + MO1-stx1b + MO2-stx1b ZDB-PUB-141105-10; (regulation of neuronal action potential decreased process quality) AB + MO1-stx1b + MO2-stx1b ZDB-PUB-141105-10
- gabra1: (membrane depolarization during action potential increased occurrence) gabra1<udm103/udm103>; icm05Tg ZDB-PUB-181017-15; (cellular response to light stimulus increased occurrence) gabra1<udm103/udm103>; icm05Tg ZDB-PUB-181017-15; (GABAergic neuron decreased distribution) gabra1<udm103/udm103> ZDB-PUB-181017-15; 3 more
- cep55l: (hypoplastic) zf195Tg + MO3-cep55l ZDB-PUB-170308-10
- eif2b2: (cell population proliferation decreased occurrence) eif2b2<sa17223/sa17223> ZDB-PUB-201212-20; (neuron proliferative) eif2b2<sa17223/sa17223> ZDB-PUB-201212-20
- slc25a46: (morphology) WT + MO1-slc25a46 ZDB-PUB-160821-1; (morphology) WT + MO2-slc25a46 ZDB-PUB-160821-1
- wnt8b: (hypoplastic) WT + MO3-wnt8b ZDB-PUB-090324-9

Further genes annotated to more specific terms (9):
stim2b, stim2a, nos2b, chd1l, ankk1, elf3, dscaml1, trappc9, ext2
